Transcription factor: EHF (ETS homologous factor)
Species: Homo sapiens
Database: ChEA3 tissue library, circulatory
Content: genes co-expressed with the factor in samples of this tissue

Co-expressed genes (300):
LRRC15, CXCL5, STC1, CXCL6, MMP3, SEMA3E, MAP9, IL36RN, FAP, SLC39A6, MAP4K3, MYH13, SLC6A15, OPN1SW, UGGT2, PID1, DNAI3, CLDN12, ASPH, HSD11B1, AC090094.1, TFPI2, ST3GAL1, PI3, SLC11A2,
ATP13A3, DPP4, FER1L6, TECTB, PAPPA, AL022397.1, CXCL1, FGF2, RP11-397J20.1, CALU, DEFB4A, TIMM8AP1, DNAJC1, CCK, SNX24, SCG5, IL36B, KCTD4, CFAP58, PPM1AP1, ATP2C1, POPDC3, GLIPR1, PLOD2, IFT57,
IL24, SPRR2D, PGRMC1, SPANXN1, SPANXN2, IL33, SLC22A15, MYH8, SPANXN4, ZBTB38, ANGPT1, PCDHAC1, KRTAP1-1, CCL2, RND3, NPR3, DNAJC25, LPAR1, LACC1, SNX18P27, TVP23B, ANKRA2, C6orf58, SERINC3, RPL13AP5,
LRRC17, PANX1, NFKBIZ, ERLEC1, PIERCE2, GFPT1, TRMT11, SLC9A7, JKAMP, SATB2, TTC8, DEPDC7, ERCC5, GORAB, TMSB4XP6, CFAP43, BBS7, LNP1, KNOP1P3, RPGRIP1L, RP11-1217F2.9, OR4A16, HEPHL1, FAM167A, IL1B,
SAR1A, RASA2, ELMOD2, AMPD3, ABCA1, PDC, PTGS2, AP4E1, KPRP, RAB23, DYNC2H1, KRTAP19-1, OR5B21, FLRT3, ARL1, ADAMTS6, SUCO, IL6, CDKL4, MCFD2, ADGRF4, RP1, MS4A12, SRY, LMAN1,
PHLDA1, PRKAA1, LNPK, BLTP3B, SCFD1, FUT8, OSTM1, APLF, AC016577.1, DORIP1, CTD-2011G17.1, MAGEA13P, RP11-740C1.2, NKIRAS1, SELENOT, USP9YP11, KRTAP21-2, RP11-738O11.13, KRTAP13-2, LCE1F, LMLN, MAN1A1, MOSPD1, LACTB, UFM1,
NR3C1, UBXN8, DSEL, IKBIP, RP11-195C7.3, CHMP2B, VWC2L, FIP1L1, CD68, SIPA1L1, OR5P4P, C10orf90, SCRN3, DNAH5, OR5B3, SEMA3C, UGCG, RP11-96O20.4, AFP, CCL7, SEC22B, NUDT12, AMY1C, ITGB1P1, SOX3,
AC009237.17, AC009238.7, CCDC136, SPRR2F, RP11-65B7.2, RP11-157E21.3, ZMAT4, PIP4P2, LCE2A, RP11-864G5.8, DARS1, DCT, JRKL, RIPK2, SPOCK3, PPFIA1, EEF1B2P3, TIMMDC1, MTATP6P29, TBX3, RP3-403A15.5, UST, BBOF1, FAM180A, URI1,
DSE, FAM218A, AGA, RASSF8, RMDN2, TIGD2, CCDC196, FST, USO1, IL1A, SNRPCP15, UMAD1, LIPK, CHIA, DYRK3, ZNF354B, OR52J3, TBC1D23, TAF13, HMGB1P31, PIGV, SUPT3H, RP11-529A4.4, FGF7, BLZF1,
ITGB1, FKTN, OR8A1, PRICKLE2, ASAH2B, VPS37A, PLCH1, BPNT2, RNASEH2CP1, LCA5, RP11-81B10.2, BTBD8, CTB-55P19.1, MAPK6, TMEM167A, ZBED11, OR8B3, P4HA1, INHBA, ADAM9, RPL36P19, FAS, UBLCP1, CDH10, PNPLA8,
GUCY2F, KIAA0408, ENOX1, SLC30A9, AC005255.3, ALDH1A3, ENTPD7, RP11-287F9.1, RAB27B, SLC39A8, TRAF3IP2, ARFGAP3, PPP3CC, C12orf75, NEK7, SPIN3, MSANTD4, ATP7B, IBTK, COG6, RP11-85D18.1, POU2F2, TTC3P1, APPL2, VWA8,
TREML2, WDR44, CCL11, LIF, COMMD3-BMI1, MILR1, SLC39A14, CHRNA9, MME, UGP2, RP11-432M8.13, MMP1, DMBT1, COQ10B, PIGCP1, LRP12, ZPLD1, OR52A5, CLMP, SERF1AP1, ROBO1, OVCH1, EMC2, FOXA2, B4GALT4
